# ARAP3

Organism: Homo sapiens
Source: Harmonizome dataset Pathway Commons Protein-Protein Interactions
Set type: interacting protein
Association: protein-protein associations from low-throughput or high-throughput protein-protein interaction data
Measurement: association by data aggregation

ArfGAP with RhoGAP domain, ankyrin repeat and PH domain 3. This gene encodes a phosphoinositide binding protein containing ARF-GAP, RHO-GAP, RAS-associating, and pleckstrin homology domains. The ARF-GAP and RHO-GAP domains cooperate in mediating rearrangements in the cell cytoskeleton and cell shape. It is a specific PtdIns(3,4,5)P3/PtdIns(3,4)P2-stimulated Arf6-GAP protein. An alternatively spliced transcript has been found for this gene, but its biological validity has not been determined. [provided by RefSeq, Sep 2008] (NCBI Entrez Gene Database, 64411)

Genes (514):
NSF PLEKHA1 PHLDA2 CDC42BPG WDFY1 NAPA STX7 ARAF GRTP1 PLA2G4A GNB1 USP9X VAPA GOLGA7 EXPH5 MAP2K4 CLTA SNF8 COPB1 HTT AGK PDCD4 PSEN1 SCAMP3 MAP2K2
STAT5A AP3D1 CDC42BPB SNTB2 REPS1 MAPK3 XPOT RHOQ AP1S1 PDS5A FGD3 HAUS1 ARFRP1 ARL8B SDF4 RAC3 SCFD2 BAIAP2 TRAPPC4 SNX5 CHP1 KNTC1 TBC1D10B PGAM5 MVB12A
KLC1 ATP6V1B2 UNC93B1 RAP1GDS1 EXOC2 ARL15 COG5 HAX1 MVP RAB43 PIK3R1 IL2 VAMP3 SMAD4 ARHGAP18 CASK GTPBP1 STAT6 PACSIN2 MAPK14 RAB18 RHOV NKIRAS2 OXSR1 GOLPH3L
RANGAP1 SGK3 EXOC3 EXOC7 DNM1L APPL2 RHOBTB2 MAPKAPK2 PITPNA RBX1 RHOF VPS36 SH3GLB2 EXOC6 RAB7A EPHA2 SIGMAR1 WLS STXBP2 SNX3 PPP2R1B KRAS STK39 IL2RG DOP1B
TTI1 CALM1 SEPTIN11 DTNBP1 STAM SH2D3A SH3GL2 CDK1 RIN1 CLN5 GAB1 RHOB NEK6 RINT1 CAB39 RAB20 RANBP1 LAT DYNLRB1 CLASP2 MAPK1 EXOC4 STK38 DUSP3 LCP2
ARHGEF1 CDK11A SPC25 SYK TBC1D9B PCTP TAP1 ARL2 SCAMP1 NF2 TRIM28 ECSIT SH3KBP1 ZFPL1 PTPN6 DYNC1LI2 SEC61G MON2 VAC14 STARD7 ANKFY1 TGFBRAP1 SELENBP1 STX17 EXOC1
PELP1 SFT2D2 RHOC SRC NHERF2 RAB5B RHOT2 SKP1 FGD4 SACM1L EHD4 VTA1 TMED1 RALB YKT6 CDC42SE2 PDGFB ZW10 SNX14 USO1 KLC4 GADD45GIP1 RAP1A BCAP31 BIN1
ARHGAP1 KLC2 TAOK3 RUFY1 STAT5B VASP SOS1 SNX9 STX12 AP2A2 PTP4A1 GOSR1 VAPB RHOBTB1 MAPK8 CTSA VPS16 ZWILCH DGKQ CSNK1D RAB3GAP2 GOLPH3 RPS6KA5 NAPG VPS33A
CHEK1 ERGIC2 ATG3 ERBIN ILK ASAP1 WASHC4 RSU1 GDI2 PRKDC PTPN9 STX5 DOCK1 WASHC5 TXLNA DYNC1LI1 PIK3CA PTK2B FNBP1L TELO2 GALC VPS33B EPB41L5 TBC1D17 EXOC8
PHLDA3 AP2A1 SNX13 STX3 PCYOX1 RPS6KA1 JAK1 PPP2R2A GOLIM4 BNIP1 VPS45 STAT1 TBC1D15 ERGIC1 GSK3B RAB9A MTOR RAC1 SEPTIN8 CPLX1 VPS25 PDGFRB SNAPIN USE1 VPS52
ERLIN2 SNX6 NAAA PICK1 SYNJ2BP STXBP3 GPRC5A HRAS ARHGAP17 KIF11 SNX27 ATP6V1H GRB2 SEC61A1 TJP2 GRAP2 PPM1B NCAPG NHERF1 YIF1A RHOG RHOH LEMD3 COPB2 MAP1S
OSBP PRKAA1 HIP1 VPS18 OSBPL11 CKAP5 PTPN1 ATR TTC19 PMF1 FIG4 RALA ATP6V1C2 TNK1 CLCN7 ANAPC7 PRKAR2A EPHB2 ABR SCARB2 ACSF2 GOSR2 LAMTOR3 ADRM1 EXOC5
PIK3CG FERMT1 TRAPPC3 SNX4 PTK2 NIBAN2 AP3M1 PDZD8 ARFGEF1 RHOD KIF5B LIN7C LRBA OSBPL3 CHMP6 IL2RA SMC4 PIK3R4 COPE HOOK1 MOSPD2 ATP6V0C NEU1 NCSTN GOLT1B
RAB8A ACAP2 RAP2B TAP2 RHOT1 KHDRBS1 AP2B1 CALR GNAQ VAV1 SEPTIN10 RRAS VPS35 ELMO3 DIAPH1 GOPC ANXA9 SNAP23 SEPTIN9 VPS28 FLII SEPTIN2 AP3S1 TBC1D1 HAUS3
STX4 PITPNM1 ARHGAP8 MAPK13 MOB1B COPZ1 CIB1 LAMP1 DOCK5 LANCL1 CUX1 SEC22B SNX8 CDC42 EGFR RB1 CISD2 SH3BP1 CDK5 SNX7 SHC1 CLPB SEL1L ABI1 RHOJ
SEC31A STEAP3 NEDD1 SEC61B TAOK1 WASH2P SNX1 PPT1 TSG101 RAB5A VPS29 ATP6V1D ARF6 RAB35 VPS39 TRAPPC5 RIC8A EHD1 TUBGCP2 SMC3 DYNLL1 VPS26A SHD SCAMP4 PIK3CB
SH3GLB1 NRAS RMND1 SNX12 DYNC1I2 MYOF PLEK2 GNG2 VRK1 PDS5B DCTN2 MAP2K3 TM9SF1 COG4 PRKAG1 LCK ARL5A GM2A VPS51 RAB13 TLN1 PSAP PLEKHF2 RABL2A MAD2L1
ATP6V1A LAMP2 VPS11 RAC2 RAB2A SMC1A BLOC1S1 ARHGEF26 PIK3R6 HOOK2 STX18 IST1 IRF9 PRKAB1 TNFAIP8 AP3B1 GBA1 RHEB SNAP29 BLOC1S4 HGS EFNA1 RAB1B STAT3 AP2M1
STOML2 ATP6V1E1 MCM2 TSC1 BLOC1S2 PLIN3 URGCP ITPK1 ERBB3 GAPVD1 NF1 ANXA6 RPS6KA4 ESR1 IL2RB HIP1R HLA-B GBF1 NEK9 PPP1CA OSBPL8 RAB25 COG3 EPB41L2 XPO7
ARCN1 GAB2 PTEN RRAS2 TBC1D4 CDC23 NUDC GNA11 UBC SLC30A9 ROCK1 VPS37B XPO4 TAGLN2 NAGLU CSNK2A2 ARL6IP1 JAK3 MYO6 WDFY3 LYN ARFGEF2 RPS6KA3 SMAD2 SNX17
SCYL1 RHOA SCAMP2 LSG1 RHOU RAB1A RAB21 SEPTIN7 PTPN11 CDIPT SNX15 SNX2 ARHGEF10L ARHGEF2

Link: http://www.ncbi.nlm.nih.gov/gene/64411
